Symphalangism brachydactyly craniosynostosis
Homo sapiens, Enrichr library Rare Diseases AutoRIF ARCHS4 Predictions

Set type: genes associated with a disease
Resource: https://amp.pharm.mssm.edu/geneshot/

Genes (200):
WASF3, RP5-1187M17.10, TEF, COL4A5, ADGRA2, COL16A1, CHST1, EPB41L1, NDRG2, ASPNAT, NEO1, DNAJB2, FMNL2, NFATC4, NECTIN1, DIRAS1, KCNJ9, TSPAN9, NFE2L1, CLSTN3, VANGL2, CACHD1, ABCA2, UNC13A, ZNF358,
ITM2C, PHYHIP, SMIM10L2A, PLPP3, CARM1, NLGN2, SH3PXD2B, GPC4, NDST1, MAPK8IP1, CLDN6, NRXN2, KIF1C, FSTL1, NYNRIN, PRRX1, FBXL19, WWC2, ADAM11, TEAD2, ARHGAP35, SREBF2, THRA, ADGRL1, ACAP3,
WDFY3, DKK3, MAP1A, PSD3, SPTAN1, ATXN7L3, DYNC1H1, GRIK5, NCS1, MINK1, GALNT17, DOCK1, MAP4, LGI3, BTBD2, CDC42BPB, LAMB2, CNOT12, ADD1, QKI, RIMS4, RIMS3, SYN2, PRRC2B, NCDN,
BRSK1, COBL, DAAM2, APP, ADGRB2, CNTNAP1, FAM168B, TNPO2, ZC3H7B, PLEKHH1, AK5, NXPH3, KIF1B, SLC25A23, FAM168A, OSBPL1A, TMEM151B, SELENON, TLN2, ATP1A3, SMO, CADM3, SORT1, PKD1, ZFYVE9,
SKI, SPTBN1, KIF1A, LLGL1, TPPP, PDGFRB, SLC1A2, PTPN13, CACNG7, PODXL, FZD7, SBF1, CALM3, MFGE8, MYH10, CADM4, ARHGEF17, FERMT2, SPTBN2, SASH1, PHLDB1, NACC2, GABBR1, MLLT1, INHBB,
DNM1, PLCG1, BCL2L2, ARHGEF25, CLIP2, KCNA2, YWHAG, SYNGAP1, AFDN, SLC22A17, GTF2IP4, ZBTB47, FAM131B, SERPINH1, LAMC1, GNB1, ZCCHC24, HTRA1, STMN3, GPRC5B, ADAMTS7, CRTC1, THY1, MTSS2, SPTBN4,
LZTS2, LRP1, ABL1, LPAR1, FRAS1, PIP5K1C, MTURN, ATN1, DLG4, FBN3, EPB41L2, HCN2, MPRIP, KCNJ4, MEGF8, FAIM2, OBSL1, DAG1, RAB11FIP5, DYNLL2, ADGRL2, TOM1L2, PAFAH1B1, PKP4, OLFM2,
KCTD2, ARHGAP21, GRIN1, LYNX1, SCN8A, DDX17, DCTN1, CTIF, HS6ST1, PTPRS, RCOR2, ABCA3, B4GALNT4, TJP1, JCAD, IGSF8, AGAP1, PTK7, DAB2IP, LRIG1, PDZD4, SH3PXD2A, KCNQ2, DYNC1LI2, ARHGEF11
